Organism: Danio rerio
Source: Gene Ontology annotations
Aspect: molecular function
Evidence codes: IBA biological aspect of ancestor; IEA electronic annotation; IMP mutant phenotype

Genes annotated directly (4):
- alkbh2 (alkB homolog 2, alpha-ketoglutarate dependent dioxygenase): enables, IEA; IBA
- alkbh3 (alkB homolog 3, alpha-ketoglutarate dependent dioxygenase): enables, IEA
- fto (FTO alpha-ketoglutarate dependent dioxygenase): enables, IEA
- tet2 (tet methylcytosine dioxygenase 2): enables, IMP PMID:24396069

GO term: broad specificity oxidative DNA demethylase activity
Catalysis of the reaction: a methylated nucleobase within DNA + 2-oxoglutarate + O2 = a nucleobase within DNA + formaldehyde + succinate + CO2. Catalyzes oxidative demethylation of the DNA base lesions N1- methyladenine, N3-methylcytosine, N1-methylguanine, and N3- methylthymine. Can also act of RNA.
Identifier: GO:0035516
Synonyms: 2-oxoglutarate-dependent DNA demethylase
Parent terms: is a 2-oxoglutarate-dependent dioxygenase activity; is a DNA demethylase activity
